# Upper limb muscle hypoplasia

Organism: Homo sapiens
Source: Human Phenotype Ontology gene annotations

Underdevelopment of muscles of the arm.

Genes with this phenotype in their diseases (1):
- SALL4 (spalt like transcription factor 4): Duane-radial ray syndrome (OMIM:607323)

Identifier: HP:0009016
Synonyms: Underdevelopment of upper limb muscles
Parent terms: is a Aplasia/Hypoplasia involving the musculature of the upper limbs; is a Hypoplasia of the musculature
